Organism: Homo sapiens
Source: DisGeNET, all sources
Class: Congenital Abnormality

Score 0.1 to 0.3 (111):
ASXL3, ATP6V1B2, BMP2, CDC42, CDH11, CREBBP, CSNK2A1, EDN3, EDNRB, BPTF, FGF3, FGFR1, FGFR2, FHL1, FLII, GJB2, GNS, GRIN2B, HNRNPU, HSPA9, IGF1R, KCNH1, KIT, MAB21L1, MEFV,
MITF, KMT2A, NAGLU, NFIX, NOTCH2, PAX3, PMM2, PPP2R1A, PSMD12, NECTIN1, RAD21, SGSH, SNAI2, SMS, SOX10, TAF1, TAF6, TALDO1, TRIO, UBE2A, ZIC2, ZNF711, HMGA2, SMC1A, CUL4B,
CDK10, EED, AIP, SMC3, TMEM94, RUSC2, GNE, ABCC9, CERT1, DEAF1, RAI1, POLR3A, IL1RAPL1, ERLIN2, CHSY1, DHX30, IQSEC2, PHF8, PACS2, ABCA5, PIGN, LEMD3, NIPBL, SETBP1, KIFBP,
ZBTB20, ANKRD11, SLC25A24, KCNK4, CDON, WAC, NANS, WNT4, TMCO1, NSUN2, PHIP, SETD5, CWF19L1, TRMT1, PACS1, MBD5, HDAC8, KLHL7, CCDC47, KNL1, XYLT1, VPS33A, THOC6, ROGDI, EHMT1,
TTI2, GPR101, TRAPPC9, UTP23, UQCC2, HGSNAT, KCTD7, FREM1, ARX, ASXL1, EBF3

Disease: Synophrys
UMLS: C0431447
